multivesicular body, internal vesicle
Gallus gallus, Gene Ontology annotations

A membrane-bounded vesicle wholly contained within a multivesicular body.

Identifier: GO:0097487
Parent terms: is a endosomal intralumenal vesicle; part of multivesicular body
Child terms with annotated genes: multivesicular body, internal vesicle lumen (1)
Aspect: cellular component
Evidence codes: IEA electronic annotation

Genes annotated directly (4):
- CD63 (CD63 molecule): located in, IEA
- LRRK2 (leucine rich repeat kinase 2): located in, IEA
- PMEL (premelanosome protein): located in, IEA
- BLOC1S6 (biogenesis of lysosomal organelles complex 1 subunit 6): is active in, IEA

Further genes annotated to more specific terms (1):
- EGFR (epidermal growth factor receptor)
